Gene list: BL4952 (HMGN3)
Species: Homo sapiens
Database: Harmonizome dataset NURSA Protein Complexes
Set type: protein complex
Association: protein-protein complex associations by identification of protein in complex recovered using IP-MS
Measurement: protein complex by immuno-precipitation followed by mass spectrometry

Genes (329):
TUBB6, TNPO2, LIG3, RUVBL2, HUWE1, NAGA, PATL1, NELFB, SMC1A, LMNA, ANXA2, DES, RIF1, NUMA1, DYNC1H1, YWHAB, CNOT11, CEBPD, KIF2C, MTA2, KIF23, H2AC7, RPA3, EIF4G1, EIF4A2,
NUDT21, CNOT2, XRCC6, TUBA4A, CNOT6L, CFAP46, ACTG2, IPO9, RPL21, PAPSS2, PCNA, HNRNPK, PRPH, SSRP1, DLST, RPL13, MYH9, FASN, GATAD2A, PTBP1, SMARCA5, S100A7, U2AF1, RPS3A, PLOD1,
RPL29, AZGP1, PRKDC, CBX3, HMGA1, DLAT, RPS2, RPS4X, RPA1, PSME3, PDHB, FEN1, NDRG1, TUBB4B, CTNND1, RFC4, H2BC17, VRK3, TCOF1, NOLC1, XRCC1, PSRC1, DDX5, HDAC1, RPS13,
RANBP6, DNM2, HSPA1B, DDX6, PSMC2, STK25, GATAD2B, TUBB, SCAF8, EEF1A2, COPZ1, DDX46, UBE2Z, CCT3, BRMS1, HDAC2, U2AF2, XPO1, DDX39A, MDC1, C4B, RACGAP1, H2AC18, UBE2M, RPL4,
SNRPE, H2BC10, RPS3, RPL7, CCT8, HSP90AA1, RPL11, DDX19A, MYBBP1A, PDHX, SRP54, HNRNPU, ARL1, ZC3HAV1L, RPA2, MSH6, TRIM28, TOP2B, STS, DIDO1, UTP15, CNOT1, TOP2A, SEC31B, MOB1A,
CCT2, RAVER1, HSP90AB1, FAF1, HP1BP3, TUBB7P, ACTB, DDB1, XPC, MED4, PABPC4, PHGDH, IPO5, GTF2I, DNM3, H4C16, TTN, EIF4A3, NCAPG, KPNB1, RBM39, RPL7A, PELP1, BANF1, SIN3A,
RPS4Y1, WRNIP1, SUPT16H, HSPA2, WDR5, ADAM17, HSPA1L, HEATR1, SSBP1, DSP, BABAM2, HSPD1, DIAPH3, HSPA8, CASP14, DAB2, RFC2, RUVBL1, TCP1, CLASP2, LRP2, MAP2K2, RPL18, PDS5A, WDR43,
DBT, ARFGAP2, MAT2B, CETN2, ANXA7, OXSR1, TP53BP1, DDIT4, SH3GLB1, XRCC5, RPL35, MKI67, IGFBP3, CCT4, ALYREF, UBE2S, PARP1, CHD4, WAC, SEPTIN10, NUCLEOLIN, EIF4A1, TOP1, VIM, PUF60,
LMNB2, RPL10A, RBBP7, H1-1, CKAP5, RAD50, NUDC, EEF1A1, RPL3, CCT7, RPLP0, HCFC1, EIF3K, CHD8, MBD2, CAND1, SMC2, LRRC40, UBA52, TRIP13, ILF3, MAD1L1, KIF11, YWHAE, ABCF3,
CLASP1, RPS9, UBA5, NONO, H1-3, RFC5, PSMD11, GCN1, PCBP1, GRB10, HSPA5, TUBA3E, RPL6, CPSF6, EXOSC7, TARDBP, ATXN10, PRKAR2A, ZFP91, EIF6, RFC3, PICALM, MRTO4, DCD, SHC1,
UBE2K, SEPTIN2, KIFC1, NIBAN2, RFC1, GTF2IRD2B, RPL8, H2AC8, SMARCE1, SH3GLB2, NELFCD, HSP90B1, SRP14, PRKAR2B, BABAM1, MAGED2, DEK, RCN1, SMARCA4, TUBA1C, CEBPB, SEPTIN6, IQGAP1, MBD3, RPL24,
SEPTIN9, HLTF, RPL12, YBX1, DDX3Y, PCBP3, HSPB1, DDX50, MAP2K1, RPS7, DHX9, H3C15, CNOT7, PRDX1, HSPA6, LRRC10, RXRB, RFX5, PDCD6IP, RAD51AP1, RPS8, MATR3, API5, ZNF106, AHNAK,
DDX21, KIF9, FANCI, TUBA1B, RPL19, RPL14, RRM2, DNM1L, TUBB2A, DDX17, COPB1, CHD5, RPS18, NPM1, MGA, CDC42EP4, UBTF, MED30, RPL9, TM9SF3, ACTG1, PLA2G4A, RPL28, PCBP2, KPNA1,
EIF2S1, ANLN, CCT6A, NFATC2IP
